# sporulation efficiency: normal

Organism: Saccharomyces cerevisiae S288C
Source: Saccharomyces Genome Database phenotype annotations

The percentage of diploid cells in a population that undergo meiosis and form spores under sporulation-inducing conditions.

Genes whose perturbation gives this phenotype (3):
- HTB2 (histone H2B): unspecified, classical genetics PMID:7026046
- THP1 (Thp1p): null, homozygous diploid PMID:10514570
- HTB1 (histone H2B): unspecified, classical genetics PMID:7026046
